Set: easy
Species: Homo sapiens
Database: Harmonizome dataset GeneRIF Biological Term Annotations
Set type: biological term
Association: gene-biological term associations from literature-supported statements describing functions of genes
Measurement: association by literature curation

Genes (21):
- ACVRL1 (activin A receptor like type 1)
- ADRB2 (adrenoceptor beta 2)
- APCS (amyloid P component, serum)
- BRCA1 (BRCA1 DNA repair associated)
- CCNE1 (cyclin E1)
- CRP (C-reactive protein)
- CSF3 (colony stimulating factor 3)
- CST3 (cystatin C)
- EGFR (epidermal growth factor receptor)
- ERBB2 (erb-b2 receptor tyrosine kinase 2)
- HACL1 (2-hydroxyacyl-CoA lyase 1)
- IGF2BP3 (insulin like growth factor 2 mRNA binding protein 3)
- IL1A (interleukin 1 alpha)
- IL6R (interleukin 6 receptor)
- JAK2 (Janus kinase 2)
- NF1 (neurofibromin 1)
- NPPB (natriuretic peptide B)
- PRSS2 (serine protease 2)
- SGPL1 (sphingosine-1-phosphate lyase 1)
- TP53 (tumor protein p53)
- ZAP70 (zeta chain of T cell receptor associated protein kinase 70)
